Curated Gene Ontology annotations of one organism
Evidence codes: ISS sequence or structural similarity

glycerol kinase activity (molecular function, GO:0004370)
- glpK (Glycerol kinase): enables, ISS

glycerol metabolic process (biological process, GO:0006071)
- glpK: involved in, ISS

Organism: Borrelia duttonii Ly
